Organism: Mus musculus
Source: miEAA, miRTarBase mature

microRNAs (10):
mmu-miR-329-3p, mmu-miR-342-3p, mmu-miR-362-3p, mmu-miR-377-3p, mmu-miR-466f-3p, mmu-miR-466i-3p, mmu-miR-466q, mmu-miR-467f, mmu-miR-669c-3p, mmu-miR-7001-3p

microRNA set: Pck1
